Organism: Homo sapiens
Source: Enrichr library GO Biological Process 2026
Set type: genes annotated to a Gene Ontology biological process
Resource: http://www.geneontology.org/

Genes (9):
- IKBKG (inhibitor of nuclear factor kappa B kinase regulatory subunit gamma)
- CCDC186 (coiled-coil domain containing 186)
- RAB11A (RAB11A, member RAS oncogene family)
- LIMK2 (LIM domain kinase 2)
- RAB27A (RAB27A, member RAS oncogene family)
- F8A1 (coagulation factor VIII associated 1)
- TESK1 (testis associated actin remodelling kinase 1)
- SYT11 (synaptotagmin 11)
- COPS5 (COP9 signalosome subunit 5)

Gene set: Establishment of Vesicle Localization (GO:0051650)
